Organism: Drosophila melanogaster
Source: FlyBase phenotype annotations (phenotypic class, or the anatomical structure affected)

Genes whose perturbation gives this phenotype (1):
- Poxn (Pox neuro): Poxn<70> PMID:11277402

Phenotype: abdominal 4 v'es2 neuron
Any v'es2 neuron (FBbt:00002050) that has its soma located in some larval abdominal segment 4 (FBbt:00001751).
Identifier: FBbt:00002512
Parent terms: is a larval abdominal 4 neuron; is a v'es2 neuron
